Pou homeobox transcription factors (POU)
Drosophila melanogaster, FlyBase gene groups

Identifier: FBgg0000752
Parent terms: subgroup of Homeobox transcription factors (HBTF)

Members (5):
- acj6 (abnormal chemosensory jump 6)
- vvl (ventral veins lacking)
- pdm2 (POU domain protein 2)
- nub (nubbin)
- pdm3 (pou domain motif 3)
